# gnathomiasis

Organism: Homo sapiens
Source: Harmonizome dataset DISEASES Text-mining Gene-Disease Association Evidence Scores
Set type: disease
Association: gene-disease associations from automated text-mining of biomedical literature
Measurement: association by text-mining

A parasitic helminthiasis infectious disease that involves parasitic infection due to migrating immature worms of Gnathostoma spinigerum or Gnathostoma hispidum, which occurs by eating undercooked fish or poultry containing third-stage larvae, or by drinking water containing infective second-stage larvae in Cyclops. Migration in the subcutaneous tissues causes intermittent, migratory, painful, pruritic swellings (cutaneous larva migrans). Migration to other tissues (visceral larva migrans), result in cough, hematuria, and ocular involvement, with the most serious manifestations eosinophilic meningitis with myeloencephalitis. (Human Disease Ontology, DOID_11379)

Genes (13):
PRDX6 ANGPTL6 SPTB SERPINB6 ALPG ALPP ALPL TES CTSL SAG PPIG MSH2 CD40
